POGK (pogo transposable element derived with KRAB domain)
Homo sapiens, ChEA3 tissue library, circulatory

Content: genes co-expressed with the factor in samples of this tissue

Co-expressed genes (300):
HEATR1 NUP98 MAPK1 NUP153 FBXO28 LRPPRC NR3C2 AQR PDS5A PTK2 CDK17 CDYL2 CAMSAP1 ARHGAP29 CERK DOCK9 SNRK ANAPC1 UTRN UVRAG CTNNA1 KDM3B DOCK4 CCDC50 GEMIN5
DHX8 PPP4R1 MCM3AP DIP2B MECOM NSD1 EXOC2 PRKDC MTOR NUP205 FLNB ZNF792 ARFGEF3 ARFGEF2 INO80 PRR14L TRIP12 SPECC1L FNBP1L ARHGEF28 FAR2 NCBP1 PKIA MDN1 UTP20
ZBED4 SASH1 ICE1 WASHC4 LSG1 USP25 CLTC PBRM1 ZZEF1 PALM2AKAP2 URB2 CAPRIN1 IL33R AHNAK POLR2B WDFY3 DHX15 AGPAT5 CLCN4 MYO5A FZD4 DNAJC13 RAPGEF2 HSD3BP5 DYNC1H1
SYNJ2 HNRNPC FOCAD UHRF2 EIF4G2 LSM11 AFDN GTF3C4 NSD2 RNF169 EPB41L5 MSANTD2 PRKCH TCF12 XPO5 DCLRE1A ZXDA RRP1B FRMD4B CELF1 MCMBP GLCE ARHGAP31 EPB41L3 XPO4
MERTK KDM1A ATE1 CDCA7L YEATS2 GARRE1 ZDHHC13 ARHGAP24 JADE3 GFM1 TJP1 IPO7 NUP133 PARP12 PLEKHA8 ZNF518B SMCR8 IPO11 ZMYND8 EHMT1 SART3 KIF13B RNF133 NCOA4 DNMBP
MACF1 RASSF2 BAZ1B PDCD11 PLEKHG1 STYK1 KDM2B TAL1 RC3H2 STAT5B CANX PPFIBP1 ZNF823 N4BP3 PLLP NOP14 UBE3C RPL6P12 CHD8 UBA2 DHX9 UNC13B SACS STX6 WDR33
ALX1 INTS4 PUS7 TDRD7 TNPO1 ECPAS ZBTB40 RPL7L1P12 AC092835.2 PTPRE PUM1 CDCA4P1 NOTCH1 JOSD1 CBL AHCTF1 PIK3R4 KDR ZCCHC18 ATXN7L3B PRKACB PHF6 ZFYVE26 KIT EPHA4
PTPRB ITPRID2 THBS1 FRYL ZNF146 TBC1D30 DIDO1 FAM107B CHD7 RPS6KA3 PPP6R3 SMARCC1 TRMT44 MYO1D INTS8 HEATR5B FAT4 HAUS2 IMPG1 RASA3 SHE SPTBN1 PRDM10 RP11-631M21.7 USP7
IGF2BP3 BCR GIMAP6 ATXN1L ABCB11 LUZP1 KPNA4 DDX6 KCNG3 SLC35F2 ANO2 RP11-331F4.4 KRT18P31 ITPR2 TUBGCP3 CARD8 ARFGEF1 TMEM62 EHD4 CLEC9A ANKRD50 ZNF697 LNX2 CASP7 GPR161
MYOF RP11-598P20.3 GFOD2 USP31 RNF213 HSD3B1 RBPMSLP PLXNA2 ZCCHC2 ST6GALNAC3 RP11-177C12.1 CDK13 CSRNP2 CDCA4P4 CCNJ TAF2 AKAP12 TOP3A SMARCAD1 TGFBRAP1 RANBP6 SPTLC2 PARP14 BCL6B TNFRSF10A
NAA30 DDX21 CADPS2 YTHDF2 ZNF443 HUWE1 ACSM4 H2BC12L EML1 KLHL3 LY75-CD302 RP11-476C8.2 DDX3X DDI2 HECTD1 CTNND1 HNRNPU DESI2 STK24 PKN1 GXYLT1P3 RP11-745A24.1 ZNF627 SETD3 SINHCAF
CBX2 LRRC8C FGD5 TRAPPC8 ABCE1 APAF1 JRK CPSF2 DCAF1 SHROOM4 SMARCA5 ARHGEF12 LRBA PPP4R3A SPTBN2 CNOT1 SH2B3 NUP50 RP11-575G13.2 GTF3C3 POLR1B RHOB CYP2AB1P NOD1 PRKCE
